# MNB lineage neuron

Organism: Drosophila melanogaster
Source: Alliance of Genome Resources curated wild-type expression

Any neuron that develops from neuroblast MNB at any stage of life.

Genes expressed here (1):
- sca (scabrous): (embryonic stage 16, in situ reporter) PMID:23063363

Further genes annotated to more specific terms (32):
lov, fkh, tap, kuk, Gad1, HGTX, Nplp1, pita, sim, elav, Sulf1, cas, fd59A, odd, CycE, spdo, pros, CG5854, en, zld, pdm2, ref(2)P, goe, per, wor,
nerfin-1, ase, VGAT, cyc, Traf4, jing, dve

Identifier: FBbt:00048921
Synonyms: lineage 0 neuron; MNB lineage neuron
Parent terms: is a ectodermal derivative; is a unpaired neuron; is a CNS neuron
Child terms with annotated genes: MNB lineage primary neuron (32)
